Gene list: PMC3376640 F6
Species: Homo sapiens
Database: Enrichr library PFOCR Pathways 2023
Study: PMC3376640
Set type: genes read from a pathway figure of a published paper
Resource: https://pfocr.wikipathways.org/

Genes (9):
CARD14 CCL20 IL22 IL22B IL36RN TNF TNIP1 TRAF2 TRAF3
